# utilization of carbon source: decreased (acetate)

Organism: Saccharomyces cerevisiae S288C
Source: Saccharomyces Genome Database phenotype annotations

Genes whose perturbation gives this phenotype (7):
- ACH1 (acetyl-CoA hydrolase): null, classical genetics PMID:18689527
- CBF2 (Cbf2p): conditional, classical genetics, elevated temperature (31°C) PMID:22870406
- ENO1 (phosphopyruvate hydratase ENO1): null, classical genetics PMID:30346689
- IPL1 (aurora kinase): conditional, classical genetics, elevated temperature (34°C) PMID:22870406
- MDH3 (malate dehydrogenase MDH3): null, classical genetics, mutant displays 11 hr doubling time compared to 7 hr for wild type in minimal acetate medium; no dif PMID:1447211
- YHM2 (Yhm2p): null, classical genetics PMID:20371607
- ZWF1 (glucose-6-phosphate dehydrogenase): null, classical genetics PMID:20371607

Parent terms: is a utilization of carbon source: decreased
